Organism: Homo sapiens
Source: DISEASES (Jensen lab), knowledge channel; confidence from 1 to 5

Genes annotated directly (1):
- ABCC2 (ATP binding cassette subfamily C member 2): confidence 5, MedlinePlus

Term: Dubin-Johnson syndrome
A bilirubin metabolic disorder that involves elevated levels of unconjugated bilirubin without elevation of liver alanine transaminase and aspartate transaminase enzymes as a result of the deficient ability of hepatocytes to secrete conjugated bilirubin into the bile.
Identifier: DOID:12308
Synonyms: ABCC2-RELATED CONDITION; ABCC2-RELATED DISORDERS; chronic idiopathic jaundice; chronic idiopathic jaundices; DJS; HBLRDJ
Parent terms: is a neonatal jaundice; is a Hereditary Hyperbilirubinemia
